Leontocebus fuscicollis: curated Gene Ontology annotations
Source: UniProt-GOA
Evidence codes: ISS sequence or structural similarity

glycoprotein biosynthetic process (biological process, GO:0009101)
- FUT1 (Galactoside alpha-(1,2)-fucosyltransferase 1): involved in, ISS

olfactory bulb development (biological process, GO:0021772)
- FUT1: involved in, ISS

positive regulation of cell-matrix adhesion (biological process, GO:0001954)
- FUT1: involved in, ISS

positive regulation of endothelial cell migration (biological process, GO:0010595)
- FUT1: involved in, ISS

positive regulation of endothelial cell-matrix adhesion (biological process, GO:1904906)
- FUT1: involved in, ISS

positive regulation of sprouting angiogenesis (biological process, GO:1903672)
- FUT1: involved in, ISS

plasma membrane (cellular component, GO:0005886)
- MC1R (Melanocyte-stimulating hormone receptor): located in, ISS

alpha-(1,2)-fucosyltransferase activity (molecular function, GO:0031127)
- FUT1: enables, ISS
